Organism: Mus musculus
Source: miEAA, miRTarBase mature

microRNAs (6):
- mmu-miR-129-5p
- mmu-miR-1892
- mmu-miR-1952
- mmu-miR-329-3p
- mmu-miR-362-3p
- mmu-miR-5120

microRNA set: 1810041L15Rik
